Organism: Homo sapiens
Source: Harmonizome dataset HMDB Metabolites of Enzymes
Set type: metabolite
Association: protein-metabolite associations by manual literature curation
Measurement: association by literature curation

Genes (42):
- PLA2G4B (phospholipase A2 group IVB)
- ABHD4 (abhydrolase domain containing 4, N-acyl phospholipase B)
- PLA2G1B (phospholipase A2 group IB)
- PLSCR5 (phospholipid scramblase family member 5)
- PLA2G12B (phospholipase A2 group XIIB)
- PLA2G2E (phospholipase A2 group IIE)
- PEBP4 (phosphatidylethanolamine binding protein 4)
- ATP11A (ATPase phospholipid transporting 11A)
- ATP8B1 (ATPase phospholipid transporting 8B1)
- ATP11B (ATPase phospholipid transporting 11B (putative))
- PLD1 (phospholipase D1)
- ATP8B3 (ATPase phospholipid transporting 8B3)
- PLSCR2 (phospholipid scramblase 2)
- ATP9A (ATPase phospholipid transporting 9A)
- PLA2G6 (phospholipase A2 group VI)
- ATP8A2 (ATPase phospholipid transporting 8A2)
- PISD (phosphatidylserine decarboxylase)
- PEBP1 (phosphatidylethanolamine binding protein 1)
- ATP10B (ATPase phospholipid transporting 10B (putative))
- PLA2G10 (phospholipase A2 group X)
- ATP10D (ATPase phospholipid transporting 10D (putative))
- PLA2G2F (phospholipase A2 group IIF)
- PEMT (phosphatidylethanolamine N-methyltransferase)
- PLA2G3 (phospholipase A2 group III)
- PLA2G4A (phospholipase A2 group IVA)
- ATP8A1 (ATPase phospholipid transporting 8A1)
- NAPEPLD (N-acyl phosphatidylethanolamine phospholipase D)
- PLSCR1 (phospholipid scramblase 1)
- CEPT1 (choline/ethanolamine phosphotransferase 1)
- PLD3 (phospholipase D family member 3)
- ATP8B4 (ATPase phospholipid transporting 8B4 (putative))
- SELENOI (selenoprotein I)
- ATP10A (ATPase phospholipid transporting 10A (putative))
- PLD2 (phospholipase D2)
- ATP11C (ATPase phospholipid transporting 11C (ATP11C blood group))
- ATP8B2 (ATPase phospholipid transporting 8B2)
- PLSCR4 (phospholipid scramblase 4)
- PLA2G2D (phospholipase A2 group IID)
- PLA2G5 (phospholipase A2 group V)
- PLD4 (phospholipase D family member 4)
- PLSCR3 (phospholipid scramblase 3)
- PLTP (phospholipid transfer protein)

Set: PE(18:3(9Z,12Z,15Z)/24:1(15Z))
Link: http://www.hmdb.ca/metabolites/HMDB09179
